Organism: Homo sapiens
Source: Harmonizome dataset COMPARTMENTS Text-mining Protein Localization Evidence Scores
Set type: cellular component
Association: protein-cellular component associations from automated text-mining of biomedical literature
Measurement: association by text-mining

Genes (14):
GSTZ1, PTS, CALCOCO2, ANOS1, TNFRSF14, FRY, ACOX1, EEF2, DCTN1, LAMP1, GSTA3, GSTA2, GSTA4, GSTA1

Gene list: sporoplasm
The complex infective apparatus corresponding to the central mass of cytoplasm within a spore that is injected into a host cell by various parasitic microorganisms. (Gene Ontology, GO_0044100)
